# T-helper 17 type immune response

Organism: Canis lupus familiaris
Source: Gene Ontology annotations
Aspect: biological process
Evidence codes: IEA electronic annotation

An immune response which is associated with resistance to intracellular bacteria with a key role in inflammation and tissue injury. This immune response is associated with pathological autoimmune conditions such as multiple sclerosis, arthritis and psoriasis which is typically orchestrated by the production of particular cytokines by T-helper 17 cells, most notably interleukin-17, IL-21 and IL-22.

Genes annotated directly: involved in, IEA (4):
NOTCH1 PHB1 STAT3 TRAF3IP2

Further genes annotated to more specific terms (6):
A0A8I3Q4C9, BATF, ENTPD7, IL6, LY9, NFKBIZ

Identifier: GO:0072538
Synonyms: Th17 immune response
Parent terms: is a adaptive immune response based on somatic recombination of immune receptors built from immunoglobulin superfamily domains
Child terms with annotated genes: T-helper 17 cell differentiation (6)
